Organism: Mus musculus
Source: Gene Ontology annotations
Aspect: biological process
Evidence codes: IDA direct assay; IEA electronic annotation; ISO sequence orthology; ISS sequence or structural similarity; NAS non-traceable author statement; TAS traceable author statement

Genes annotated directly (8):
- Diaph1 (diaphanous related formin 1): acts upstream of or within, IDA PMID:21278336
- Diaph3 (diaphanous related formin 3): acts upstream of or within, IDA PMID:21278336
- Evl (Ena-vasodilator stimulated phosphoprotein): involved in, NAS PMID:10945997
- Inf2 (inverted formin, FH2 and WH2 domain containing): acts upstream of or within, IDA PMID:21278336
- Lmod1 (leiomodin 1 (smooth muscle)): involved in, ISS; ISO
- Lmod2 (leiomodin 2 (cardiac)): involved in, ISS; IEA; ISO
- Lmod3 (leiomodin 3 (fetal)): involved in, IEA; ISO
- Wasl: acts upstream of or within, TAS PMID:11559594

Genes annotated directly: involved in, IEA (4):
- Spire1
- Fmn2 (formin 2)
- Fmn1 (formin 1)
- Spire2

Further genes annotated to more specific terms (16):
- Magel2 (MAGE family member L2)
- Trim27 (tripartite motif-containing 27)
- Arpc2
- Jmy (junction-mediating and regulatory protein)
- Washc1 (WASH complex subunit 1)
- Arpc5l
- Arpc1b
- Arpc1a
- Actr3 (ARP3 actin-related protein 3)
- Whamm
- Iqgap2 (IQ motif containing GTPase activating protein 2)
- Wipf3 (WAS/WASL interacting protein family, member 3)
- Arpc3
- Arpc5
- Actr2
- Arpc4

GO term: actin nucleation
The initial step in the formation of an actin filament, in which actin monomers combine to form a new filament. Nucleation is slow relative to the subsequent addition of more monomers to extend the filament.
Identifier: GO:0045010
Synonyms: actin filament nucleation
Parent terms: is a actin filament organization
Child terms with annotated genes: Arp2/3 complex-mediated actin nucleation (16); 'de novo' actin filament nucleation (1)
